GO term: carnitine shuttle
Species: Saccharomyces cerevisiae S288C
Database: Gene Ontology annotations
Description: The transfer of acyl groups to and from acyl-CoA molecules to form O-acylcarnitine, which can exchange across the mitochondrial inner membrane with unacylated carnitine.
Identifier: GO:0006853
Parent terms: is a long-chain fatty acid transport; is a intracellular lipid transport; is a fatty acid transmembrane transport; is a mitochondrial transmembrane transport
Aspect: biological process
Evidence codes: RCA reviewed computational analysis

Genes annotated directly (3):
- CAT2 (carnitine O-acetyltransferase CAT2): involved in, RCA
- YAT1 (carnitine O-acetyltransferase YAT1): involved in, RCA
- YAT2 (carnitine O-acetyltransferase YAT2): involved in, RCA
